Organism: Homo sapiens
Source: miEAA, NPInter mature

microRNAs (5):
hsa-miR-146a-3p, hsa-miR-146b-5p, hsa-miR-22-3p, hsa-miR-34c-5p, hsa-miR-7153-5p

microRNA set: NONHSAG037942
